EEF2K (eukaryotic elongation factor 2 kinase)
Homo sapiens, KEA3, Cheng.KSIN library

Content: kinase-substrate interactions compiled by Cheng and colleagues

Substrates (7):
- HLCS (holocarboxylase synthetase)
- PRKAA1 (protein kinase AMP-activated catalytic subunit alpha 1)
- BAD (BCL2 associated agonist of cell death)
- NXF3 (nuclear RNA export factor 3)
- PPP1R8 (protein phosphatase 1 regulatory subunit 8)
- NFATC4 (nuclear factor of activated T cells 4)
- TULP4 (TUB like protein 4)
